# TRMU

Organism: Homo sapiens
Source: miEAA, NPInter mature

microRNAs (25):
- hsa-miR-1197
- hsa-miR-379-3p
- hsa-miR-33a-3p
- hsa-miR-296-3p
- hsa-miR-320d
- hsa-miR-4429
- hsa-miR-877-3p
- hsa-miR-28-3p
- hsa-miR-874-3p
- hsa-miR-138-2-3p
- hsa-miR-29b-2-5p
- hsa-miR-29a-5p
- hsa-miR-22-3p
- hsa-miR-590-3p
- hsa-miR-151a-3p
- hsa-miR-4313
- hsa-miR-151b
- hsa-miR-3529-5p
- hsa-miR-212-5p
- hsa-miR-92a-1-5p
- hsa-miR-362-5p
- hsa-miR-3184-3p
- hsa-miR-320b
- hsa-miR-320c
- hsa-miR-532-3p
